Organism: Drosophila melanogaster
Source: FlyEnrichr library GO Biological Process 2018
Set type: genes annotated to a Gene Ontology biological process

Genes (25):
- Psi (P-element somatic inhibitor)
- SRPK (SR Protein Kinase)
- CG9915 (uncharacterized protein)
- Rbp1 (RNA-binding protein 1)
- fne (found in neurons)
- Pep (Protein on ecdysone puffs)
- SC35 (SR family splicing factor SC35)
- Srpk79D (Serine-arginine protein kinase at 79D)
- Hrb27C (Heterogeneous nuclear ribonucleoprotein at 27C)
- vir (virilizer)
- CG8565 (uncharacterized protein)
- Saf-B (Scaffold attachment factor B)
- Rbp1-like (Rbp1-like)
- Spt6 (Spt6)
- swm (second mitotic wave missing)
- asf1 (anti-silencing factor 1)
- Sxl (Sex lethal)
- SF2 (Splicing factor 2)
- Tnpo-SR (Transportin-Serine/Arginine rich)
- Rsf1 (Repressor splicing factor 1)
- B52 (B52)
- mle (maleless)
- x16 (x16 splicing factor)
- CG2931 (uncharacterized protein)
- Srp54 (Splicing regulatory protein 54)

Gene set: regulation of mRNA processing (GO:0050684)
